# Bronchial Serous Cell (id:75)

Organism: Homo sapiens
Source: Enrichr library HuBMAP ASCT plus B augmented w RNAseq Coexpression
Set type: marker genes of a cell type
Resource: https://hubmapconsortium.github.io/ccf-asct-reporter/

Genes (102):
ADAM28 AIF1 ALOX5 AOAH APOBR AQP9 C1QA C1QB CASP10 CCR1 CCR5 CD14 CD163 CD300A CD300LF CD74 CD86 CD93 CEACAM3 CLEC10A CLEC12A CLEC7A CSF1R CSF2RB CSF3R
CTSS CYBB DHRS9 FCER1G FCGR2A FCGR2B FCGR3A FCGR3B FGD2 FGL2 FGR FPR1 HCK HK3 HLA-DMB HLA-DPA1 HLA-DRA HLA-DRB1 IGHA1 IGHA2 IGHG1 IGHG2 IGHG3 IGHM IGHV3-23
IGHV3-7 IGKC IGKV1-5 IGKV3-11 IGKV3-15 IGKV3-20 IGKV4-1 IGLC1 IGLC2 IGLC3 IGLL5 IGSF6 IL1RN ITGAM ITGAX JAML JCHAIN KCNE3 LCP2 LGALS9 LILRB2 LRG1 LRRC25 LTF LYZ
MNDA MPEG1 MS4A4A MS4A6A MS4A7 NCF2 NCF4 NFAM1 P2RY13 PIGR PLEK PTAFR RIPK3 RNASE6 S100A8 S100A9 SERPINA1 SIGLEC7 SIGLEC9 SPI1 TLR2 TLR8 TNFSF10 TYROBP VNN1
VNN2 VSIG4
